# ZNF765 (zinc finger protein 765)

Organism: Homo sapiens
Source: ChEA3 tissue library, adipose
Content: genes co-expressed with the factor in samples of this tissue

Co-expressed genes (300):
RP5-1063M23.3, ZNF19, ZNF675, TPTE2P2, RP11-308D16.2, MRPS17P1, CROCCP3, HSD17B2, FRRS1L, BMS1P1, ZNF611, OPRD1, WHAMMP3, AC156455.2, RP11-586D19.1, SRARP, CTD-2311M21.2, RP11-849H4.2, ZNF385C, LINC00680, ZNF785, RP11-551L14.4, FER1L5, IQANK1, POLR1HASP,
ZC3H6, KCNV1, GABRG3, SHISAL2A, ZNF549, GTF2IP12, LASP1NB, NBPF9, ZNF773, ZNF525, DIP2C-AS1, SMIM8, TTC6, DNM1P51, DNAL1, CHMP1B2P, ZNF701, DPY19L2P2, SBF2, DYNAP, KIAA2012, DLEU1, SRGAP3, SCG3, ANKRD20A3P,
DFFB, SCIMP, EPB41L4A, GOLGA2P11, TNR, SMIM31, SPDYE1, ZNF529, GPR37L1, TAF1, SVOP, ZNF519, MAPKAPK5, GPATCH2L, NBPF1, L3MBTL1, PPP2R2B, RP13-726E6.2, INSL6, LRP2BP, CECR7, ZNF347, LRRC37A3, TEX9, MCPH1,
ZNF891, DNAAF4, SPDYE5, SCAND2P, IFT38, TAOK1, CCDC148, ANKRD20A19P, SEPTIN7P2, TSGA13, RP11-52B19.10, CFAP251, NYAP2, MAGI2, METTL21EP, RP11-1023L17.1, SKINT1L, LRRC37B, ZNF154, ZNF141, TCTN2, LRIG2, GANC, C12orf60, ZNF470,
KIF27, UHRF2P1, IGFL4, ADCY2, SUGT1, ANKRD20A5P, ZNF490, SLC44A3-AS1, EPC1, SLC71A3P, AC007040.11, ZNF283, BX004987.1, CATSPERB, FGGY, C2orf92, ZNF273, GALR1, ZNF774, ZNF814, RP11-124L9.2, TIMM23B, FAM135B, GUSBP2, RP3-449O17.1,
GADL1, LRTM3, RP11-10O17.1, ERVFRD-1, HMBOX1, HLA-L, EFHC1, CYP4F8, DHRS2, FAM47E, RP11-507M3.1, ZNF431, ZC3H12B, CHFR, AC005154.7, CEP152, CFAP92, ZNF808, RRN3P3, CATSPER2, SRGAP2, ZNF670-ZNF695, ZNF674, MYOM3, ZNF583,
MUC22, BP-2189O9.2, DET1, RP11-755J8.1, SSTR2, CCDC30, AC093642.5, SLC28A2, GLB1L3, AK9, BAZ2B, ABRAXAS1, ZNF714, IYD, FAR2P1, ZNF605, SYNE4, DGKK, LRRC37A4P, RDH16, RP11-526A4.1, RP11-515E23.1, ERICH3, TUNAR, ANKRD36BP2,
CAPS2, ZNF665, AGO2, AKR1B15, ZNF280D, RP11-153M7.3, TRIM17, CTD-2554C21.2, ATP10B, PKD2L2, MUC20, SMAD2, ZNF791, BEAN1, LRRC37BP1, CCDC125, RP11-381O7.3, PIGL, RGSL1, CYB5R5, ATP6AP1L, TSPAN10, PARGP1, UNC80, GOLGA8R,
CC2D2B, EDRF1, OLA1P3, KAT6B, ATF7, MPV17L, ZNF567, ZNF462, ZNF554, RP11-646I6.3, CYP4A11, NUDT3, ZNF493, WTIP, R3HDM2, ZNF208, DIS3L2, GNB5, PMM2, PGM5P2, ZNF969P, KCNB1, IQCC, FRG1HP, NCBP3,
ZNF264, MTRFR, ZSCAN30, ALG1L2, SLC26A8, ASXL3, THSD7A, MCM9, AKAP13, ZNF571, RP11-504P24.3, TTC34, NPAP1, FAM227A, PXYLP1, FOXN3, KMT2A, CYB5R4, PRICKLE2, PUS7L, NFATC3, ANXA13, PRELID2, PPFIA2, FAM161B,
ZNF608, KYNU, SLC35E3, SLC5A1, CCDC32, HTRA4, HELB, ODF2L, LRRC74B, CSNK1G1, ITPRID1, CHRNB4, ZNF839, ZNF562, SHISA9, C4BPB, TAB3, INTU, RPL23AP87, INO80D, SHISA6, HNRNPA1P76, LARGE1, ABCC9, CSPG4P10,
ZNF780B, RP11-274B21.2, CDKL5, KIF6, ADGRF1, CSPG4P12, TFPI, TTC21B, ALG11, DUXAP9, ZNF101P2, NKAPP1, ACSM2A, SIGLEC10, RP11-236F9.2, RGS8, SCN1A, FAM186A, EMP2, YLPM1, ZNF585B, WDPCP, MCF2L2, MDM4, ASRGL1
